Pathway: CMP phosphorylation
Species: Homo sapiens
Database: Biocyc, Enrichment Map gene sets
Identifier: PWY-7205

Genes (9):
NME3, CMPK2, CMPK1, NME6, NME4, NME1, NME2, NME5, NME7
